Organism: Homo sapiens
Source: Harmonizome dataset DISEASES Text-mining Gene-Disease Association Evidence Scores
Set type: disease
Association: gene-disease associations from automated text-mining of biomedical literature
Measurement: association by text-mining

Genes (43):
TSC2, MTOR, TSC1, GFAP, ENO2, SYP, NPTX1, DPYSL3, RND3, SCGN, POLE, SGCA, ACP2, FABP7, KCNJ3, S100A11, NRCAM, GPNMB, RBFOX3, CALB1, SFRP4, RHEB, FKBP1A, NES, OLIG2,
S100P, NPY, SDF4, RPS6, ANXA1, PKD1P6, DCX, MBP, CRYAB, GAST, VIM, EIF4EBP1, GLS2, CDK1, PKD1, SOX2, LGALS1, RPS6KB1

Gene set: subependymal giant cell astrocytoma
